non-syndromic X-linked intellectual disability 97
Rattus norvegicus, Alliance of Genome Resources disease annotations

A non-syndromic X-linked intellectual disability characterized by mild to moderate intellectual disability with speech delay that has material basis in mutation in the ZNF711 gene on chromosome Xq21.1.

Identifier: DOID:0112046
Synonyms: INTELLECTUAL DISABILITY, X-LINKED 97; MRX65; MRX97; MRXZ; nonsyndromic X-linked intellectual developmental disorder 97; XLID97
Parent terms: is a non-syndromic X-linked intellectual disability
Evidence codes: IEA electronic annotation

Associated genes (1):
- Zfp711 (zinc finger protein 711): implicated via orthology, IEA based on ZNF711 (Hsa)
